# cfa-miR-8830

Organism: Canis lupus familiaris
Source: miRDB v6.0
Method: targets predicted by MirTarget, scored from 50 to 100; a score above 80 is most likely real

Predicted targets, score 90 to 100 (1):
ANK1

Transcript models since retired from RefSeq, score 80 or more (12):
XM_014120049, XM_014120050, XM_014120051, XM_014120052, XM_014120053, XM_014120054, XM_014120055, XM_014120056, XM_014120057, XM_014120058, XM_014120059, XM_014120060
